Organism: Homo sapiens
Source: Harmonizome dataset HMDB Metabolites of Enzymes
Set type: metabolite
Association: protein-metabolite associations by manual literature curation
Measurement: association by literature curation

Genes (34):
APOA1 APOA4 APOA5 APOB APOC3 APOE CD36 CEL CES1 CETP CPT1A CPT1B CPT2 DGAT1 DGAT2 LIPA LIPC LIPE LIPF LIPG LPL MGLL MOGAT1 MOGAT2 MOGAT3
MTTP P4HB PLB1 PNLIP PNLIPRP1 PNLIPRP2 PNPLA3 PNPLA4 SLC27A1

Gene set: TG(22:2(13Z,16Z)/18:3(6Z,9Z,12Z)/22:5(7Z,10Z,13Z,16Z,19Z))
Link: http://www.hmdb.ca/metabolites/HMDB54508
